Organism: Nakaseomyces glabratus CBS 138
Source: Candida Genome Database phenotype annotations

Genes whose perturbation gives this phenotype (1):
- GDH2 (glutamate dehydrogenase (NAD(+))): null, haploid, classical genetics, YNB + CAA medium, cannot alkalize medium by metabolizing glutamate PMID:38178569

Further genes annotated to more specific terms (1):
- DUR1,2

Phenotype: utilization of nitrogen source: absent
The ability to utilize the specified compound as a source of nitrogen.
Child terms with annotated genes: utilization of nitrogen source: absent (urea) (1)
